# FER (FER tyrosine kinase)

Organism: Homo sapiens
Source: KEA3, PhosphoSitePlus 2021 library
Content: substrates from PhosphoSitePlus

Substrates (9):
- AR (androgen receptor)
- DPYSL2 (dihydropyrimidinase like 2)
- EZR (ezrin)
- FER (FER tyrosine kinase)
- GAB1 (GRB2 associated binding protein 1)
- JUP (junction plakoglobin)
- MET (MET proto-oncogene, receptor tyrosine kinase)
- NSF (N-ethylmaleimide sensitive factor, vesicle fusing ATPase)
- STAT3 (signal transducer and activator of transcription 3)
